abnormal swimming behavior
Xenopus tropicalis, Xenbase phenotype annotations

An anomaly in swimming behavior.

Identifier: XPO:0131398

Genes whose perturbation gives this phenotype (16):
- acbd6 (acyl-CoA binding domain containing 6): CRISPR PMID:37951597
- actr6 (ARP6 actin related protein 6 homolog): morpholino injection PMID:17112317
- ap1m1 (adaptor related protein complex 1 subunit mu 1): morpholino injection PMID:17112317
- aurka (aurora kinase A): morpholino injection PMID:17112317
- calhm2 (calcium homeostasis modulator 2): morpholino injection PMID:17112317
- dlg1 (discs, large homolog 1): morpholino injection PMID:17112317
- dnal1 (dynein, axonemal, light chain 1): morpholino injection PMID:17112317
- dynll1 (dynein light chain LC8-type 1): morpholino injection PMID:17112317
- hmgn2 (high mobility group nucleosomal binding domain 2): morpholino injection PMID:17112317
- hoxc8 (homeobox C8): morpholino injection PMID:17112317
- msx1 (msh homeobox 1): morpholino injection PMID:17112317
- neurod2 (neuronal differentiation 2): CRISPR PMID:30323019
- nsa2 (NSA2, ribosome biogenesis homolog): morpholino injection PMID:17112317
- rcbtb2 (regulator of chromosome condensation (RCC1) and BTB (POZ) domain containing protein 2): morpholino injection PMID:17112317
- sfrp1 (secreted frizzled-related protein 1): morpholino injection PMID:17112317
- vhl (von Hippel-Lindau tumor suppressor): morpholino injection PMID:17112317
